Organism: Mus musculus
Source: Alliance of Genome Resources curated wild-type expression
Aspect: anatomical structure

Genes expressed here (1):
- Acta2 (actin alpha 2, smooth muscle, aorta): (TS25, immunohistochemistry) PMID:23920106; (TS28, immunohistochemistry) PMID:23920106; 1 more

Further genes annotated to more specific terms (118):
- Acta1 (actin alpha 1, skeletal muscle)
- Actg2 (actin, gamma 2, smooth muscle, enteric)
- Adgre1 (adhesion G protein-coupled receptor E1)
- Aicda (activation-induced cytidine deaminase)
- Aldh1a2 (aldehyde dehydrogenase family 1, subfamily A2)
- Amhr2 (anti-Mullerian hormone type 2 receptor)
- Apobec1 (apolipoprotein B mRNA editing enzyme, catalytic polypeptide 1)
- Apobec2 (apolipoprotein B mRNA editing enzyme, catalytic polypeptide 2)
- Apobec3 (apolipoprotein B mRNA editing enzyme, catalytic polypeptide 3)
- Ar (androgen receptor)
- Axin2 (axin 2)
- Baalc (brain and acute leukemia, cytoplasmic)
- Bmi1 (Bmi1 proto-oncogene, polycomb ring finger)
- Cd24a (CD24a antigen)
- Cd34 (CD34 antigen)
- Cd44 (CD44 antigen)
- Ceacam10 (CEA cell adhesion molecule 10)
- Crabp1 (cellular retinoic acid binding protein I)
- Ctnnb1 (catenin beta 1)
- Ddr2 (discoidin domain receptor family, member 2)
- Dnmt1 (DNA methyltransferase 1)
- Dnmt3a (DNA methyltransferase 3A)
- Dnmt3b (DNA methyltransferase 3B)
- Ebf3 (early B cell factor 3)
- Elf2 (E74-like factor 2)
- Elf3 (E74-like factor 3)
- Esrrg (estrogen-related receptor gamma)
- Etv1 (ets variant 1)
- Fgf10 (fibroblast growth factor 10)
- Fgf9 (fibroblast growth factor 9)
- Fut9 (fucosyltransferase 9)
- Gata2 (GATA binding protein 2)
- Hic1 (hypermethylated in cancer 1)
- Hoxb13 (homeobox B13)
- Hoxd12 (homeobox D12)
- Hs6st2 (heparan sulfate 6-O-sulfotransferase 2)
- Ilf3 (interleukin enhancer binding factor 3)
- Ing4 (inhibitor of growth family, member 4)
- Isl1 (ISL1 transcription factor, LIM/homeodomain)
- Itga4 (integrin alpha 4)
- Kdm1a (lysine (K)-specific demethylase 1A)
- Kit (Kit proto-oncogene receptor tyrosine kinase)
- Kmt2c (lysine (K)-specific methyltransferase 2C)
- Kremen1 (kringle containing transmembrane protein 1)
- Krt20 (keratin 20)
- Ldb3 (LIM domain binding 3)
- Lef1 (lymphoid enhancer binding factor 1)
- Lhx4 (LIM homeobox protein 4)
- Lhx8 (LIM homeobox protein 8)
- Lrp5 (low density lipoprotein receptor-related protein 5)
- Lrp6 (low density lipoprotein receptor-related protein 6)
- Mbd2 (methyl-CpG binding domain protein 2)
- Mbd4 (methyl-CpG binding domain protein 4)
- Meis1 (Meis homeobox 1)
- Mif (macrophage migration inhibitory factor (glycosylation-inhibiting factor))
- Mrps17 (mitochondrial ribosomal protein S17)
- Myf5 (myogenic factor 5)
- Myl9 (myosin, light polypeptide 9, regulatory)
- Myog (myogenin)
- Ndrg2 (N-myc downstream regulated gene 2)
- Nfib (nuclear factor I/B)
- Osr1 (odd-skipped related transcription factor 1)
- Pelo (pelota mRNA surveillance and ribosome rescue factor)
- Pitx2 (paired-like homeodomain transcription factor 2)
- Pms2 (PMS1 homolog2, mismatch repair system component)
- Ptk2 (PTK2 protein tyrosine kinase 2)
- Rac1 (Rac family small GTPase 1)
- Rnf187 (ring finger protein 187)
- Ror1 (receptor tyrosine kinase-like orphan receptor 1)
- Ror2 (receptor tyrosine kinase-like orphan receptor 2)
- Rspo1 (R-spondin 1)
- Rspo2 (R-spondin 2)
- Rspo3 (R-spondin 3)
- Rspo4 (R-spondin 4)
- Rtn2 (reticulon 2 (Z-band associated protein))
- Rtn4 (reticulon 4)
- Rxrb (retinoid X receptor beta)
- Rxrg (retinoid X receptor gamma)
- Satb1 (special AT-rich sequence binding protein 1)
- Sema3c (sema domain, immunoglobulin domain (Ig), short basic domain, secreted, (semaphorin) 3C)
- Six1 (sine oculis-related homeobox 1)
- Six6 (sine oculis-related homeobox 6)
- Smug1 (single-strand selective monofunctional uracil DNA glycosylase)
- Snai1 (snail family zinc finger 1)
- Snai2 (snail family zinc finger 2)
- Sntg2 (syntrophin, gamma 2)
- Sox10 (SRY (sex determining region Y)-box 10)
- Sqstm1 (sequestosome 1)
- Sulf1 (sulfatase 1)
- Sulf2 (sulfatase 2)
- Tbx4 (T-box 4)
- Tbx5 (T-box 5)
- Tdg (thymine DNA glycosylase)
- Tead2 (TEA domain family member 2)
- Tet1 (tet methylcytosine dioxygenase 1)
- Tet2 (tet methylcytosine dioxygenase 2)
- Tet3 (tet methylcytosine dioxygenase 3)
- Tmprss2 (transmembrane protease, serine 2)
- Tnnc2 (troponin C2, fast)
- Tnnt3 (troponin T3, skeletal, fast)
- Ung (uracil DNA glycosylase)
- Upk3bl (uroplakin 3B-like)
- Usf1 (upstream transcription factor 1)
- Wdr77 (WD repeat domain 77)
- Wif1 (Wnt inhibitory factor 1)
- Wnt1 (WNT family member 1)
- Wnt11 (WNT family member 11)
- Wnt2 (WNT family member 2)
- Wnt2b (wingless-type MMTV integration siteWNT)
- Wnt3a (WNT family member 3A)
- Wnt5a (WNT family member 5A)
- Wnt5b (WNT family member 5B)
- Wnt9a (WNT family member 9A)
- Wt1 (WT1 transcription factor)
- Zeb2 (zinc finger E-box binding homeobox 2)
- Zfp27 (zinc finger protein 27)
- Zfp318 (zinc finger protein 318)
- Zim1 (zinc finger, imprinted 1)

Structure: lower urogenital tract muscle
Identifier: EMAPA:38157
Parent terms: part of lower urogenital tract
Child terms with annotated genes: female lower urogenital tract muscle (79); male lower urogenital tract muscle (110)
